CDK2 (cyclin dependent kinase 2) (part 3 of 3)
Homo sapiens, GTRD 20.06

Method: at least one ChIP-seq meta-cluster of the factor in the promoter, -1000 to +100 bp from the transcription start site

Bound genes, continued:
SNORD110, TSSK6, EPCIP, ENSG00000223721, SPINK14, RELN, LINC02189, CDKN2AIP, VPS13B, RN7SL401P, RACK1, SEC62, AC107021.1, METTL2A, GPR18, RNU7-50P, PLCZ1, HTR3D, RNF216P1, DNAH11, IRAG2, GPC5-AS1, VIPR1, TMC1, TRIM14,
ATP6V0E1P4, RNA5SP301, ENSG00000271667, LOC124900293, UROD, SGSH, ABCC8, CDC27, SOCS7, LINC02620, HOPX, SLC30A5, RPL12P7, UBE2V2P1, METTL21EP, AC124312.5, RNF150, PHACTR1, LINC01483, ENSG00000178836, RNU6-833P, FAM228B, MIR4674, PLEKHA5, LINC00670,
NXPE1, OR2J4P, RAB3IP, TANGO6, RNA5SP369, AL158825.2, FRG1, ENSG00000225928, SNORD32A, LOC101929130, NFE2L1, ZPR1, CFAP45, GTF2A2, ENSG00000244642, EIF2B5, PPFIA2-AS2, MIOXP1, ITGB1, AC026471.4, MKX, AL449983.1, CDR2-DT, AC005544.1, MSH5-SAPCD1,
AC055764.2, LINC01979, RPL4P3, CCDC86P1, AC124944.1, LOC105377858, ENSG00000281042, ENSG00000260420, ALG3, DRC4, ENSG00000272865, RNA5SP433, ITGA5, ENSG00000267102, MARK3, CYP2U1-AS1, CEMP1, ENSG00000250309, TONSL, ENSG00000250740, CYB5R2, AP000402.1, CAPG, PROX1, AL392086.1,
RPL31P5, LINC01511, RAB5A, RNA5SP275, FBXW2, MIR4420, PHC2, FLJ40194, AF123462.1, SLC17A8, ATP6V1C2, MIR3677, HSP90B1, PAWRP1, ARPP21-AS1, ENSG00000266445, SNORA58B, COL27A1, MFSD11, RNU6-657P, EIF4G1, AC110011.1, ENSG00000246100, MIR494, GRK4,
AC104237.2, ENSG00000277496, ACTL6A, ENSG00000279004, VWC2L, ANXA9, ABCB4, HIF1AP1, AC012170.2, AC008537.4, TRMT10BP1, CPEB3, PALM, MRGPRD, AL118556.1, ENSG00000235500, AGAP3, SAMD4A, ENSG00000279758, LINC01209, STPG1, LRRIQ1, STRIP2, SNX11, MIR548C,
RNU6-168P, ENSG00000262539, CEP350, LINC01498, GFM1, LINC01206, ENSG00000244676, TRA2B, AC092119.3, RPL37P15, OR4A45P, ENSG00000187762, RPS19P7, ARID5B, ERC2, FAM187A, SNHG26, ZBTB20, MDN1, PCYT1A, CNTRL, RN7SKP234, PHLDA1, ENSG00000280117, RBM20,
SSUH2, AXIN2, ACTG1P15, ENSG00000271385, AL353150.1, TRPM6, LINC01875, LINC03017, HDAC5, SLC27A6, ERI3, ENDOV, ENSG00000213568, FRG1-DT, TCP1, TTC7B, FLI1, LINC00323, ENSG00000240040, AC084855.1, RPS18P5, FGF17, AP3M2, ENSG00000139656, ENSG00000248408,
ENSG00000267681, LINC01331, ADAMTS12, TP63, GTPBP8, ARSI, SLC26A7, FCSK, CCR3, LOC105375556, FGF12-AS1, OR10X1, NEURL1B, ENSG00000227709, AMPH, COPB2, ENSG00000227492, ENSG00000256263, LOC100422106, PLEKHG5, ENSG00000270149, MAP1LC3B, ZNF248, MIR6130, MIR1537,
TPI1, DIP2C, BSCL2, AC007608.2, AP003969.1, USP33, CCNF, VIT, PREPL, TPP1, AC026688.2, FAM157A, SEC61A1, ERBIN, YAP1-DT, AC079598.1, NTM, KIF21A, FAM177B, AC002470.1, LOC124900333, LOC101927687, ENSG00000253125, PNKP, ENSG00000251184,
B3GALT9, MARCOL, TENM4, PLEKHO1, SLC11A2, TGOLN2, TMEM30CP, RNA5SP71, HNF1A-AS1, ENSG00000267280, KNSTRN, S100P, AC002398.2, APAF1, DNAH2, F11-AS1, CARD14, SPAG5, ZC3H7A, AC009432.1, DTL, MIR548AU, UQCC1, DNMT3B, ENSG00000267370,
DHCR7-DT, ENSG00000279469, ENSG00000265758, LOC124901612, AC087362.1, ENSG00000272894, MIR16-2, RNU2-29P, FARP1, ITPKB, SENP7, MBNL1, CPNE7, PRSS58, ENSG00000224403, FBXL13, LYPLAL1, LOC124904983, KIAA0319, HAGH, PCDHGB4, TIMELESS, PPM1A, MAMDC4, LINC01673,
VPS35P1, AL352979.2, WDR59, RNU5D-1, PIP5K1B, RAB3IL1, SCAT2, ABCC4, HSF1, ENSG00000253348, MTND1P36, COASY, P4HA2-AS1, PCDH12, RUNX2, MRPS14, LINC03009, SYTL2, TRIM71, YAE1-DT, RNU6-1309P, NPAS4, NCK1-DT, PARPBP, SNORD116-3,
KSR1, ENSG00000227087, ENSG00000228144, ENSG00000229162, ZNF710, ENSG00000256151, MIR5588, ZFHX4, CUL4A, NAA30, LINC02067, RPS15AP22, RN7SL622P, CHRNB2, ENSG00000260905, ACE, WDR5, PLA2G6, CFAP100, INAFM2, AC079313.2, AC106782.5, B4GALT2, LOC105371129, ENSG00000283241,
ACTN2, ADCY6, ENSG00000229742, ENSG00000279970, ENSG00000255666, FAUP4, RABGAP1L-AS1, AC007598.1, OR6Y1, LAMTOR5-AS1, AL603756.1, GCLC, CNBD1, ENSG00000280339, RGS22, ENSG00000242531, RPS4XP16, AC096745.2, RASSF5, AC091917.1, CAP2, GABPA, SMURF2, RNA5SP277, PCYOX1L,
RSRC1, NEDD4L, S100A16, TST, ENSG00000244199, AC093620.1, AC007529.2, PSMC5, ENSG00000278952, CENPF, RNU6-352P, AC020978.5, SNORD43, SEMA3C, HSD17B12, NKD2, LINC00160, AC087045.2, ENSG00000257803, SPINT2, BTN3A2, AC074327.1, RNU5B-1, ENSG00000258790, MIR4690,
ENSG00000126861, ENSG00000234261, USP15, PRPSAP2, AC006262.3, DDX47, ENSG00000253702, NUP85, LINC02758, ENSG00000279113, CEP120, CCDC50, AUTS2, PDGFD, NFRKB, ECE2, LYST, LRRC37A3, GLUD1, ATP13A4, SLC22A4, SYCP3, LOC105373223, LSM7, PRR29-AS1,
PRELID3BP5, ENSG00000280137, ZKSCAN1, MTCH2P2, TAOK1, H2AC20, METTL25, SLFN12L, SNORA11B, LAMTOR5, MIR3667HG, GPR141, RN7SL825P, AC012560.1, LUCAT1, ZHX1, MIR3616, AC025287.3, ENSG00000280151, AC113139.1, ELP3, HBZ, SINHCAF, SLC4A5, GINS2,
FAIM, MIR3161, MAMDC2-AS1, TMEM273, PEX5L, RPL31P33, AP000347.2, ENSG00000255311, H2AC16, SMCO2, RTN3, MAP4K1, AL121944.1, NOTCH1, SLAMF7, AC108063.1, ERP29, LOC105373220, SLC12A4, TRIM59-IFT80, MTERF1, METTL9, RNA5SP266, NPR2, RPL7P12,
ZNF385C, INHBC, ABCA8, RBMS3, AC233701.1, DDR1, ENSG00000279581, ASTE1, HEYL, ENSG00000278050, PKMYT1, MYRF, ENSG00000202249, ABCA6, SPAG1, ST3GAL4, LINC02171, EFNA5, CFTR-AS2, HEG1, ZRANB2-DT, NUP205, BRD3, CEP112, KIFC2,
KIF23, PPP6R3, WWP1, DHX9, MTND2P20, DDX41, PRRT3-AS1, SBSPON, TMEM248, STIMATE-MUSTN1, CLCN2, MIA, CWF19L1, OR10J1, RNA5SP430, AL365356.4, MROH1, CDK12, NDUFB9P3, NCSTNP1, RBM25, TDRD6, AC112721.1, SRP68, SLN,
FMO8P, SLF2, AC024614.1, HHIPL2, ANKDD1A, ATXN3, IGHMBP2, POLR1B, METTL5, ENSG00000232238, RPL7L1P1, AC090425.3, EXOC6, DNAJB5P1, CBX4, LOC100422013, AC084116.2, LINC01910, RPL17P30, ENSG00000253618, ADAMTS18, ADIPOR2, CA14, RPL26P29, LOC100996660,
NR2F1, NR2C2, STX4, AC092171.4, ANKRD28, AC009095.1, DUSP19, OCEL1, CD300A, ENSG00000227038, SEPTIN7, GRIP2, COX5BP8, NFE2L1-DT, SFXN5, AL022310.1, AC010761.5, CCL18, ENSG00000250068, RPSAP18, MIR4797, RAE1, LOC124909496, ZNF366, ABCA13,
GRIN2A, PROX1-AS1, TCL1A, RPL23AP8, DHX38, RNU6-123P, ENSG00000233509, GAK, RN7SL309P, JRK, RASSF4, LDHC, TSPAN19, REXO5, ZEB2, ENSG00000146147, LIPM, ENSG00000226148, MTND6P33, GNA12, SPATA17, PRORP, FCER1A, PCSK6, ENSG00000251348,
AHR, SLC25A27, RBM14, HOXA9, UNKL, TTLL9, PMEL, PTPN13, TTC21A, LINC01592, TMEM106B, AC010834.3, LINC02159, EXD3, MRPS24, HIF3A, ENSG00000282199, VPS41, ABCA5, IRGM, HMGN1P17, TF, ARHGEF12, KRAS, SLC41A3-AS1,
KRT18P3, AC011379.1, NME1, LOC124906346, PHF19, AC009097.1, ENSG00000231585, ANO6, UBXN1, ZNF462, ENSG00000223897, TMEM106A, KANK1, FAR2, XCL2, ENSG00000240219, RNU6-778P, IER5, LOC101928796, RN7SKP227, ENSG00000229119, NT5C2, ANKRD12, LINC01756, FLII,
PAK3, FSTL3, LOC388282, RN7SL159P, ENSG00000228643, MAD1L1, MCCC2, MICA, AIF1L, ENSG00000236939, WNT16, AKR1B10, TBX18-AS1, RTL6, TENM2, RELA, MTCYBP20, ENSG00000279600, AC025575.1, RAB30-DT, DHCR7, MCF2L2, CWC25, PCSK1, AP4B1,
RGL4, TRPC1, MMAB, ENPP7P14, NRXN2, EPHB3, EPB41L2, ENSG00000230882, PRR5L, UGCG, BACE2, ENSG00000218069, SNORA51, STAT3, LOC105374989, PLPP5, TP53TG1, BRCA1, SLC4A1APP2, NOPCHAP1, RN7SL77P, ENSG00000282897, PARP14, RESF1, TTC28,
LCEP1, SEZ6, CDC23, FGF10, ID1, ENSG00000240934, TRPM1, ENSG00000236571, TRGJP2, ENSG00000237945, CD247, MYO1E, TMEM100, ANLN, ENSG00000255313, SYPL1P1, ROGDI, SLC10A6, CYTH3, VWA5B2, ITCH, ENSG00000256211, PIWIL1, ZNF630, CDR2,
WDR89, LITAFD, MIR4259, ERICH6B, C9orf40, FAM151AP1, CARS2, EEF1A1P23, AC093833.1, ENSG00000280162, GABRA2, NECAB2, HOXB3, CHEK1, UAP1L1, CENPC, LIMCH1, LTV1P1, UAP1, EPHA6, SHBG, USP3, ABCE1, RNU6-1224P, ENSG00000233851,
AP005436.1, RALGDS, HACD2, LOC105370954, LINC00951, ENSG00000253552, NUP62, CCDC121, OGDHL, ENSG00000223986, TRIM11, ENSG00000225770, NCBP2AS2, KIAA0040, TMEM207, EDDM13, ENSG00000257622, ENSG00000214067, TMEM175, PIGV, CLIP1, FNTA, C12orf43, OPALIN, KRT81,
RGS9, FRMPD2, DRAM1-AS1, ARHGAP23, SSB, LONP1, ENSG00000257489, LOC100419615, SGMS1, STK17B, PGAM4P2, ANTKMT, LRRCC1, ENSG00000279892, MORC2, LETR1, ENSG00000244541, PDCD6, RMDN2, ENSG00000282682, NHS, ENSG00000260472, AGBL2, POPDC2, ANXA1,
ENSG00000237990, XRRA1, LOC105370061, PLEKHF2, NADSYN1, AC078929.1, VPS35, ENSG00000264736, HDAC3, PRSS38, AC078880.4, PSMD7-DT, RAMP2, DCUN1D5, PRC1, SNHG16, RNU6-1191P, WT1-AS, RNU6-26P, LINC00393, FERMT2, KDELR2, ENSG00000278144, AUP1, COX4I1,
TNFSF11, LINC02475, ENSG00000251356, ATG3, PRKAR1B, ENSG00000254879, ABCG1, HECTD1, ENSG00000280444, SNORA14B, AP3S1, AC009950.1, ENSG00000232633, ENSG00000257896, NCOA2, ENSG00000205622, CXXC4-AS1, OR1N1, BBX, UBXN7, ENSG00000273870, PIK3C2B, KRT16P6, ENSG00000267446, DIP2B,
AC104012.1, AC009021.2, VWA3A, EPN3, LOC124900470, ATP6V0A1, RAET1K, NDUFAF8, GOLGA7B, TXNRD1, SGCD, ENSG00000271077, SHD, LOC105375826, ENSG00000276107, GRM7-AS3, UBE2R2-AS1, PGF, LOC105377672, HS3ST1, SLC22A8, NPY6R, RPL41P2, MED13L, ERGIC1,
FANCG, ANAPC2, ID2-AS1, TIAM2, MRPS18A, RPS15P2, ATIC, BPHL, HAPSTR1, POMT2, ZFYVE16, B3GALNT2, IL17RC, ENSG00000280163, SMARCD2, IDH1, CACNA2D1, AVL9, ATP11B, YPEL3, TYW1, AC097103.1, KCNE2, ENSG00000259746, TRPM3,
LINC02650, NAP1L1, ENSG00000235790, MAPK8, MMS19, ENSG00000235082, ENSG00000197943, SDR9C7, ZNF613, MAPKAPK2, GRM8, ENSG00000228231, ENSG00000258285, AP000317.1, SETD6, ENSG00000159216, ESRP1, LOC100996437, RPL7P6, RANBP3, ENSG00000174680, CXXC1, ENSG00000233464, NOX5, CEP43,
VEGFA, ENSG00000231547, DNTTIP1, AL133457.1, RN7SKP222, MIGA1, ING1, KIAA1755, FURIN, AC009163.1, MAJIN, GSDMD, MIR4447, ARHGAP15, AC096996.2, RPS13P1, AC016813.1, ENSG00000277327, IFT80, RASSF3, NFASC, FBXO40, PATL1-DT, SSMEM1, MS4A14,
SLC25A19, LINC01829, SLC9A9-AS1, NSUN6, RNU4-2, CAPN5, LINC01547, ENSG00000250961, RPL36AP38, MIR8082, AZIN1, TBL1X, PPP1R3D, NRGN, INTU, ENSG00000259050, BMS1P4-AGAP5, LSG1, DNAJA1P1, LOC105374971, LINC00547, LINC01671, NAMPT, CROT, ENSG00000237804,
FBLN1, SEPTIN7P9, CCDC184, STKLD1, ENSG00000232375, SNTB1, MIR7977, APOD, MED30, SNF8, H2AC7, LINC01988, PPP1R12A, CLN6, OR2V1, ENSG00000283108, ZNF570, PPIAP37, RAD21P1, SNORA70G, R3HCC1L, ZNRF1, SSNA1, WASHC5, OR1N2,
ENSG00000241592, ARRDC2, RPL13AP27, CYP2C23P, AKAP2, SCYL2, DRD2, RRP8, TMEM121B, AL121790.1, ENSG00000251593, SDCBPP3, LOC124900196, ENSG00000224412, CUTA, NBEA, ENSG00000248515, SRP14P2, TRPC3, LGI1, RGS4, AC008415.1, ENSG00000230030, AC009975.2, CHST1,
PSMD5, RSPH6A, CUEDC2, AC010809.3, MIR944, GABRA1, CYCSP52, RN7SL44P, ASCC2, PLCE1, SYCP2, NKTR, MCIDAS, KIFC3, LOC105371597, LMO3, SNORD65B, ENSG00000282742, CASP1, LOC100422382, OR6C1, SPOUT1, USP54, ENSG00000267526, SENP2,
ENSG00000233818, AC002347.1, POLD2, CSK, PXDN, BCL7C, EPM2A, KRIT1, ENSG00000234426, H1-1, OVOL1-AS1, DDX20, NUP37, SLC38A6, ADAM18, RNY3P1, RABEP1, FKTN-AS1, UPF1, LINC00112, AC008537.2, EDRF1-AS1, ENSG00000261800, ENSG00000196390, ENSG00000223503,
TRGVB, ENSG00000241532, TMEM212, NOL11, LINC01303, NEFMP1, PVALB, HSPA8P8, ENSG00000278897, ENSG00000277599, CAPN2, DCTN4, ELOC, MTND1P26, RPLP0P2, CTSA, LINC00939, AC117460.1, RPL36AP27, MASP1, CTBP1, AL513348.1, SPSB4, ARFRP1, AC104964.4,
MRGBP, FGF2, HMGN1, MYH11, RNA5SP485, LINC00536, AC009305.1, MRPS23, LOC124900269, ENSG00000226825, BTBD3, OR2I1, ENSG00000230300, KMT2E, ELAPOR2, FBXO34, RNU2-19P, ENSG00000213160, ENSG00000228837, CIBAR1, DLST, SVIL, ENSG00000226723, ENSG00000259474, KRT74,
TXNDC8, EIF2B2, LOC124900266, DZIP1L, EFR3B, MIR1203, MIR4471, ENSG00000224566, STIMATE, PDE11A, AC015802.4, LINC02223, WDR36, AC063948.1, AC009812.1, ALG1, ENSG00000234355, AP003121.1, ENSG00000279856, LMNA, LRFN4, RASEF, ZHX3, MIR7111, RARB,
STX18, FAABTP, SLC39A8, MRAS, TRUB2, PCF11, GGA2, USP47, PRMT2IP, RASSF9, ENSG00000260018, AC022182.1, SLC39A11, SKAP1, PRR5, TARS3, AC139530.1, UVRAG, ERGIC2, ZNF33CP, ENSG00000278919, BCAS3, AL034550.1, ARRDC1-AS1, CACYBP,
PSMA6, CYRIA, ENSG00000213108, RPL21P5, ENSG00000270897, AL162394.1, CLPTM1L, AMACR, ENSG00000251518, GAA, NPAS3, LINC02882, ANO10, LINC01840, RNF111, KMT5C, LINC03033, H2AC15, EMC4, ENSG00000225401, MT-TC, STMND1, AC145285.6, ENSG00000250025, SLC26A11,
TAF6L, ENSG00000236686, AC007029.1, ENSG00000273933, VWA5A, RPLP1, TBR1, LZTR1, CSRNP2, CNKSR2, ENSG00000256420, TRGV7, ENPP7, UBAP1L, CAMTA2, KCNMB2, ENSG00000261437, ENSG00000256028, NLE1, MSANTD2, DNAJC13, AC138811.1, SPATC1, CCDC91, ENSG00000260352,
ATP6V1H, RN7SKP295, ENSG00000255339, AC072039.2, LINC00971, RNU6-572P, SLC38A9, ENSG00000230280, SSBP3, ENSG00000251587, FAM227B, SNORA78, PC, NELFCD, ESRRA, AC034234.1, NTAN1, MRO, AL135934.1, LLGL2, TOP1MT, SNORD118, ABCA9, AC026780.2, GRB7,
PRKDC, CA3, NOP14, ATG10, AC084291.1, NAA40, KRT7, ENSG00000275372, ENSG00000258387, PAXBP1, AC068112.1, GAS2L2, ITGB5, ARHGAP33, RPL7, ENSG00000254151, ENSG00000253516, MUC19, ENSG00000227141, USP35, MIR4293, KMO, LOC101929532, C12orf42, P3H2,
GART, ENSG00000253172, LINC00640, AC026316.3, ZNF527, C1QTNF3, SCAF11, GATB, ENSG00000177447, AC010834.1, SUPT6H, UCK1, EFCAB3, ITPKA, RN7SL494P, LINC02481, MAGI2-AS3, SLC30A9, SIPA1L1, ENSG00000278009, ATP7B, ERCC6, GATM, WDR19, NTMT1,
LOC105372480, NME1-NME2, LOC124900298, AC100775.1, MYBL1, TRADD, GPT, ZNF66, AC069542.2, LOC124902076, AL645608.1, JHY, LRRIQ3, CENPCP1, SZT2, CIAO3, ENSG00000214883, ENSG00000235148, PPARG, LINC00862, ARHGAP31, DDX54, SLC26A5, CCDC122, MED24,
ARMC6, SLC7A6, ENSG00000196295, RPS3AP7, TM4SF1-AS1, RPS6P19, TNK2, AL390778.1, EXT2, ENAH, GRIN1, IGKJ3, TGIF2, ENSG00000249092, STARD10, COL28A1, SQOR, TAFA2, ENSG00000266736, ENSG00000229251, AC004830.2, ITPR2, TMPRSS9, TOR1AIP2, WWC1,
HSDL1, DIAPH1, UVSSA, HNRNPF, HMGCS1, PITX1, AC025174.1, NCBP2, LRRC47, TPGS1, RHOJ, OR4A7P, PDP1, CCDC59, NADK2, C3orf70, ENSG00000233854, MAX-AS1, NCALD, MRPL13, CSPP1, RNU6-1271P, AK8, ABCB6, PMPCA,
MTMR4, ENSG00000280310, PKN3, STX1A, TUBA1C, RDX, NHEG1, PSD, ENSG00000231304, ACP6, ENSG00000250099, LL22NC01-81G9.3, HECW2, LARS2, INTS8, DHX58, ENSG00000280002, TIPARP, TM7SF2, PI4KA, ARHGEF38, ATP2C2, CLDN1, SRGAP1, ZCCHC7,
FAM220A, PANK4, RHOBTB3, EAF2, RIF1, TERF1, XRN1, CSTF3, BMERB1, ENSG00000242307, PPP4R3B, RNF11, ENSG00000270929, SOCS2, SEC23A, RNA5SP102, HDAC9, TRIM8, KLK11, SF3A2, LINC00671, ALS2, ACTG1P23, DUSP12, THAP10,
RBM5-AS1, ASB6, THBS3, ACTG1, SPIRE2, NTN1, LITAF, MSANTD2-AS1, AL354984.2, IL7R, TG, RPS27P22, ZHX1-C8orf76, AC007950.1, IVD, CRAT, AC107976.1, CEP164, ZNF713, MAML2, SPON2, LOC101060021, SEPTIN7P11, FA2H, ERCC6L2-AS1,
RNU6-407P, C7, LGALS8, MARCHF7, AC011753.2, SEC24D, TPCN1, ENSG00000225871, MIR6737, DCAF6, UBALD2, PRKAB2, RNA5SP321, TNP2, MIR6504, ZFAND2B, PAX3, AC024257.5, NCOA6, SDS, NIFKP5, KLHL1, RNU6-890P, CNOT10-AS1, CASP2,
LOC105375888, LOC101929308, ENSG00000257514, HOXB-AS3, MTATP6P16, MKNK2, SLC4A2, ENSG00000231684, SIK3, ENSG00000241228, PIK3C2A, ECT2, MIR4519, ENSG00000237140, ZBTB49, AC073094.1, TMEM120A, NPEPPS, ATG2B, USB1, GFAP, ZNF572, RNU6-1283P, ZFP64, RPL13A,
SACM1L, ENSG00000230913, ZRANB2, LOC107987014, LOC112268162, CDH17, TXNIP, RNU6-637P, SRCIN1, ENSG00000226507, ATP9B, HMGN1P19, MTX1, GARS1, TCEA2, TMPO, ZNF639, Vault, ALDH3B2, ENSG00000279522, SNORA81, DTWD2, KIFAP3, LINC02400, TRMT10B,
ENSG00000225582, SMG1, ENSG00000270670, MRTFB, CLEC16A, DNAJC5B, ENSG00000279174, ENSG00000229961, ENSG00000262962, TMOD2, GTF2IP15, ENSG00000197445, FOLR1, RNA5SP228, ENSG00000231933, ZKSCAN7P1, ENSG00000278040, EXOC8, NSUN3, ENSG00000230166, AC012413.1, ENSG00000259466, GIGYF2, GANAB, SIRT1,
TTC1, LINC02057, KCTD2, SRSF11, PPP1R15B, AP000781.1, ADCY3, ENSG00000259035, LINC02572, IFT46, RN7SL578P, PKD1L1, LOC102723971, YIPF4, MIR1910, SPACA7, ENSG00000257839, ENSG00000248161, ACAD10, AL583810.3, ENSG00000259905, PLD1, DYNC2I2, AP001596.1, IGKJ1,
ENSG00000271784, GRIFIN, CR936218.1, KIF20B, AC010547.2, BAZ2A, EMC8, RN7SKP279, RBCK1, CD300LB, TMBIM6, ADCY10P1, SRRM4, AFTPH, AC242988.1, MAP4K4, PPP2R3C, RPS13P7, RNU6-768P, ENSG00000251215, ENSG00000253413, PSMB6, RABGAP1, MARCHF6, SH3BGRL2,
KRT18P60, RNU6-783P, CAST, OTOGL, ENSG00000243044, POLA2, ENSG00000251778, ATP11A, RYK, LOC124901051, EXOSC7, RN7SL147P, MICOS10-DT, ZNF200, ENSG00000259349, ENSG00000255422, NPRL3, SERPINI1, RNU105C, TTC21B, ENSG00000227803, LOC100507250, AC012321.1, ENSG00000224505, MFSD1,
ENSG00000231345, PCNX2, ABCD3, CHKA, ACAA1, ENSG00000241947, ARHGAP5, AC079915.1, BX005019.1, RNF151, CAPRIN2, ENSG00000279613, BLMH, SEC22C, ENSG00000268751, TXLNG, TRAPPC4, ABCB1, ENSG00000270287, VPS13C, LYPLA1, PNPLA7, SBDS, MBD6, PPP1R1A,
CDHR2, DOCK7, TSEN34, RETREG3, ATG7, FABP5P5, ENSG00000198788, TNFRSF9, PSAP, TTC38, MRPL28, CCDC3, AC018809.2, KSR2, ENSG00000179082, VIRMA, RPL36AP26, KCNC1, ARID1B, RPL30, FGF8, STK38L, PROSER1, SLC29A2, ZNF10,
ENSG00000236136, ENSG00000281825, LINC01741, SNHG1, RNA5SP431, SCARB2, RNU6-411P, VPS11, ENSG00000281676, GLYATL3, LOC102723701, PLEKHM1, ENSG00000281501, RNA5SP148, RPL39L, EMC3, PNPLA3, LOC728587, ENSG00000276490, LINC01149, WDR35, ENSG00000277803, EMC9, ENSG00000244065, MIR3934,
MGLL, ENSG00000233264, SV2C, VEGFB, LRP2, NCK1, RNF145, ADGRF3, LOC105371734, RAB3GAP2, FUT7, OR2P1P, LRIG3-DT, ADAM11, AC063962.1, SELPLG, LOC124902623, SYNPR, ENSG00000255725, AC022447.6, TRIM67, RN7SL445P, MCOLN3, MRPS18B, RPL8,
IQCB1, BTNL8, PIK3AP1, TNFRSF11B, RN7SL715P, SMAD4, ARMC8, FER, TMOD4, CCDC158, DPH7, KREMEN2, REV3L, TM7SF3, AATF, GALK1, SIPA1, ENSG00000218965, UBASH3B, MTND1P34, EHF, NISCH, ENSG00000242267, ZNF706, AC010185.1,
CNOT8, STT3B, NOXO1, COLGALT1, PCNX4-DT, ENSG00000270506, DDX42, AC096669.1, SEC11C, SF3A1, NEO1, TUBGCP3, ENSG00000275015, WNT2B, AP001065.2, ENSG00000236073, PGAP2, NELFA, ATOX1, RPL9P22, ATP13A3, ASAP1, UBFD1, CBLB, SMC4,
DENND2B, DAGLB, HMOX1, ENSG00000229785, MIGA2, LYRM9, SERPINA1, LRP8, SEPTIN7P1, RNF157-AS1, CDIN1, RN7SL350P, RNA5SP129, ENSG00000273637, AOPEP, SRP54, NR2F2-AS1, CLRN1, ENSG00000279209, NEK9, WWP2, ENSG00000278860, PTK7, PRRG4, AC026786.2,
ENSG00000283617, ENSG00000255469, TNR, ENSG00000267745, HARS1, ENSG00000271894, ENSG00000277108, ACKR2, EXOSC10, VN2R19P, ACTR3, FBXL19, FAM169A, AKR1E2, ADTRP, IPO5, TFF1, ADCY8, GYG1, RN7SL78P, MYCNUT, PLCH1, UPK1B, GOLGA2P5, AL356310.1,
NUDT17, PDHX, CYFIP2, SMARCE1, ZNF516-DT, ENSG00000225302, ENSG00000251822, ENSG00000270690, AGPAT3, CAMK2G, ASS1P7, ZNHIT3, LRRC71, RBSN, FBRS, GPX1, CARS1-AS1, CTH, EGLN3, NR6A1, KRTAP3-3, AC021739.5, ENSG00000227543, KLHL6, ESPN,
LINC01562, OR5G3, GTSF1, ZKSCAN7, ENSG00000280232, C9orf163, RPL22P19, SPATA7, RNF213-AS1, PSMD11, RNU1-14P, ENSG00000237499, LINC02015, UFC1, PSMD2, ENSG00000273249, ENSG00000256044, TMEM41A, SPIDR, HNRNPH3, JMJD6, ACTN1, GIN1, XCR1, RBM28,
ZSCAN5C, MTCO3P13, FAM81B, GPAT4, ENSG00000258073, BIRC6, GLE1, NCAPD3, ZSCAN16-AS1, RPH3A, PMF1-BGLAP, FBXO32, LOC124901194, KDM2A, CLXN, MYCBPAP, ZDHHC4, RFTN1, AP5M1, FRMD4A, VPS37A, SOD1P3, LINC01845, BMS1P4, SLC25A22,
ENSG00000230258, SFTA1P, PWWP2A, SYPL1, C4orf33, TMC6, NLK, B3GALT5, DDC, PRPF40B, ATP13A5, EDRF1-DT, CD59, COA8, LTN1, AL358781.1, ENSG00000237251, ENSG00000260678, OAZ2, LOC124900411, COPS2, PXMP2, PIK3CA, ANKRD39, E2F3,
DNAAF19, RNU6-576P, GUSB, CDHR1, UNC119B, RSKR, SYNRG, DDAH2, ENSG00000279604, AC145285.3, ENSG00000249525, MXD1, LINC02029, LIG3, VPS35L, NPR1, RBM14-RBM4, WHAMM, G2E3P1, POMGNT2, TMPRSS7, MTNAP1, ZNF652, TXNDC5, ENSG00000245750,
MIR4276, SCRT2, WNK1, ATF1, ENSG00000232809, KRTAP25-1, AC007823.1, ENSG00000248745, GREB1, ENSG00000227173, KNOP1P2, NEUROD6, LINC01470, HERC1, AC068014.1, KRT8P50, ATAD1, OR2AI1P, ADAM21, MTND1P7, GANC, ENSG00000226859, SNORD18A, NOL4L, SLC60A2,
DEAF1, F3, BCL2L13, MRPL27, GCNT2, INTS12, CCL3-AS1, RPL34P23, ENSG00000280311, CT70, RNF168, BBOX1, ABCA2, PCED1B, MIR1228, NARF, LOC124900554, ENSG00000228536, RHBDL3, LRIG3, KXD1, SLC6A3, DEPDC4, ENSG00000259020, AC024267.5,
FMN1, ENSG00000253362, KLHDC10, ENSG00000278902, SLC25A25, ODAD4, NCEH1, ENSG00000180385, TNS1, MB21D2, AC053513.2, SEMA4A, UBE2Z, NUP54, NECTIN2, LOC102723324, HSPBAP1, GTF2I-AS1, TMEM183A, DLG5, PLEKHG3, SLC30A6P1, ENSG00000241211, RNU6-774P, RNU6-686P,
BBS9, RNU6-518P, AP001527.1, TYMS, AACS, RNU6-381P, TRIAP1, RPL7P45, ENSG00000258404, AC084125.3, SMIM15P2, CEP57, NFE2L2, DNM2, MIR4448, RAP1GAP, ENSG00000282718, LOC730338, RCN1, CTNND1, DSEL-AS1, EXOC5, LARP1, DCUN1D2, FRMD3,
ANPEP, IQCH, ENSG00000276828, MIR4521, PRPF40A, LOC124904498, MIR1265, LINC01214, MRPL22, ICE2, LINC03095, ENSG00000257823, SNHG29, ENSG00000276678, KRTAP5-14P, ENSG00000231856, ENSG00000243256, SNORA63B, SEPTIN9-DT, SFXN4, AC091826.2, CEP41, ENSG00000279775, ENSG00000264914, RUNX3,
SNORD29, JAKMIP1, CTBP1-AS, VDAC3, ANGPT1, GAN, KRT18P68, GSTM3, ADARB2, AC105275.2, ARHGAP27, TNNT2, ENSG00000248351, ZBTB47, NMRAL1, AHI1, UNK, AL139124.1, NDE1, AC022165.1, AC009387.1, GHSR, TPD52, ENSG00000277358, KCNE1,
MIR770, ZNF818P, SNORA3A, ENSG00000255883, WBP2, HSD17B7, DDX55, MARCHF10, CDK2AP1, BRDT, CCDC69, TRIM26, RNU6-711P, LINC01447, ENSG00000282278, POLR1F, ENSG00000254275, QTMAN, RNU6-703P, SYNGAP1, STX16-NPEPL1, RN7SL629P, POLB, LINC02623, CD200,
LINC01298, LOC101927657, CCDC190, NF1, ARRDC1, FAM234A, KAT6B, RPRD2, PFKFB3-AS1, SOCS2-AS1, RXYLT1-AS1, FAM20C, LASP1, DHRS7, H2BC12, ENSG00000248647, ESRP2, ENSG00000214843, LINC01787, MAFG-AS1, ENSG00000280270, FAM89A, SEC31B, ENSG00000227509, KRTAP4-4,
Metazoa_SRP, GALNT7, MRPS22, WDR74, AC092920.1, MAP3K21, TNS3, ZNF536, NCBP3, RNU6-1212P, CSN1S1, ENSG00000236942, NMD3, ZHX2, IARS2P1, GSAP, RN7SKP299, ENSG00000259467, PITHD1, ENSG00000255227, TSTD1, KAT7, ENSG00000279128, ENSG00000240667, AC110769.2,
ENSG00000223559, ABCC3, AC026320.1, ALDH1L1, MIR370, ISOC1, ENSG00000251373, ENSG00000233073, GSDMB, AL136038.2, DCAF13, IKBIP, RPL4, RNU6-807P, NR1D1, LINC01619, SF3B3, CDC42SE2, DENND1A, ZNF252P-AS1, PRKAR1B-AS1, DYNC2I1, GLB1L, RBM5, SYNE1,
LINC00885, DAG1, ALDH2, NPDC1, AC027307.3, ENSG00000270612, ZNF341-AS1, ENSG00000264029, KCNT1, GARIN2, AL133387.2, AP003306.2, NRG3, SNX19P4, TOMM20, HMGCR, VN1R21P, ENSG00000267036, AC068234.3, CIT, RPL27, SEPTIN4-AS1, ENSG00000255439, ENSG00000264630, JPH3,
ENSG00000220540, Z97200.1, GDF2, ENSG00000279382, ENSG00000262492, LINC02210, ENSG00000267395, ENSG00000256591, VAT1L, ENSG00000235101, MYH9, SLC25A6P6, MROH5, RNA5SP117, RNU6-535P, DNAJB6P6, CYP4F8, POLK, ABCF1, ENSG00000264431, ENSG00000229498, FAIM2, AASDH, ENSG00000258288, LOC105370586,
PACS1, MED26, TP53I13, APP, CAP1, MAP1LC3B2, PLXNB2, ENSG00000234931, ABCC12, ENSG00000256594, SHOC1, SKIC8, NCSTN, AC034102.7, AL356481.3, ENSG00000230021
